# skin epidermis development

Organism: Canis lupus familiaris
Source: Gene Ontology annotations
Aspect: biological process
Evidence codes: IEA electronic annotation; ISS sequence or structural similarity

The process whose specific outcome is the progression of the skin epidermis over time, from its formation to the mature structure.

Genes annotated directly (3):
- GATA6 (GATA binding protein 6): involved in, IEA
- NFKBIZ (NFKB inhibitor zeta): involved in, IEA
- SLC39A7 (solute carrier family 39 member 7): involved in, IEA; ISS

Further genes annotated to more specific terms (36):
A0A8I3PRP9, ALOX12, ALOX12B, ALOXE3, ALX4, BCL2, CLDN1, CYSRT1, DLX3, DSG1, ELOVL1, FA2H, FLG, FOXI3, FZD3, GRHL3, HDAC1, HDAC3, IL18, INHBA, KDF1, KRT25, KRT27, KRT28, LOC119863999,
LSR, PLA2G10, PLEC, PNPLA1, RHBDF2, SOX9, TGFB2, TMEM79, TP63, UGCG, WNT10A

Identifier: GO:0098773
Parent terms: is a epidermis development; is a epithelium development; part of skin development
Child terms with annotated genes: hair follicle development (15); limb epidermis development (1); establishment of skin barrier (22)
